# MP_ACIDEMIA

Organism: Mus musculus
Source: MSigDB 2026.2.Mm, Mammalian Phenotype Ontology

increased concentration of H-ion in the blood or a fall below normal in pH in the arterial blood

Members (8):
- Slc4a1 (solute carrier family 4 (anion exchanger), member 1)
- Ryr1 (ryanodine receptor 1, skeletal muscle)
- Edn2 (endothelin 2)
- Slc4a4 (solute carrier family 4 (anion exchanger), member 4)
- Mmut (methylmalonyl-Coenzyme A mutase)
- Cacna1c (calcium channel, voltage-dependent, L type, alpha 1C subunit)
- Klhl3 (kelch-like 3)
- Slc26a7 (solute carrier family 26, member 7)

Exact source: MP:0003030
